neuromuscular process controlling posture
Mus musculus, Gene Ontology annotations

Any process in which an organism voluntarily modulates its posture, the alignment of its anatomical parts.

Identifier: GO:0050884
Synonyms: regulation of posture
Parent terms: is a neuromuscular process
Child terms with annotated genes: proprioception (6)
Aspect: biological process
Evidence codes: IDA direct assay; IEA electronic annotation; IMP mutant phenotype; ISO sequence orthology

Genes annotated directly (17):
- Cntnap1 (contactin associated protein-like 1): involved in, IMP PMID:19816196; IEA
- Adarb1 (adenosine deaminase, RNA-specific, B1): acts upstream of or within, IMP PMID:20826656
- Slurp1 (secreted Ly6/Plaur domain containing 1): acts upstream of or within, IMP PMID:24499735
- Gch1 (GTP cyclohydrolase 1): acts upstream of or within, ISO
- Hexa (hexosaminidase A): acts upstream of or within, IMP PMID:14972652
- Large1 (LARGE xylosyl- and glucuronyltransferase 1): acts upstream of or within, IDA PMID:24722207
- Gaa (glucosidase, alpha, acid): acts upstream of or within, IMP PMID:10547605
- Pnkd (paroxysmal nonkinesiogenic dyskinesia): acts upstream of or within, IMP PMID:22214848
- Cln8 (CLN8 transmembrane ER and ERGIC protein): acts upstream of or within, IMP PMID:2061715
- Prrt2 (proline-rich transmembrane protein 2): acts upstream of or within, ISO
- Scn1a (sodium channel, voltage-gated, type I, alpha): acts upstream of or within, IMP PMID:16921370; IMP PMID:17928448
- Tcf15 (transcription factor 15): acts upstream of or within, IMP PMID:8955271
- Gabrb3 (GABRB3, gamma-aminobutyric acid type A receptor subunit beta 3): acts upstream of or within, IMP PMID:17156762
- Atp8a2 (ATPase, aminophospholipid transporter-like, class I, type 8A, member 2): acts upstream of or within, IMP PMID:1634998
- Cntnap2 (contactin associated protein-like 2): involved in, IMP PMID:26273832; IEA
- Glra1 (glycine receptor, alpha 1 subunit): acts upstream of or within, IMP PMID:17114051
- Mecp2 (methyl CpG binding protein 2): acts upstream of or within, IMP PMID:11242117

Further genes annotated to more specific terms (5):
Fxn, Gbx1, Pou4f1, Rnf170, Tmem150c
